Disease: cerebral creatine deficiency syndrome 1
Species: Mus musculus
Database: Alliance of Genome Resources disease annotations
Description: A cerebral creatine deficiency syndrome that is characterized by mental retardation, severe speech delay, behavioral abnormalities and seizures, has material basis in mutation in the SLC6A8 gene on chromosome Xq28.
Identifier: DOID:0050800
Synonyms: CCDS1; creatine deficiency syndrome 1; creatine deficiency, X-linked; creatine transporter defect; creatine transporter deficiency; SLC6A8-related creatine transporter deficiency
Parent terms: is a cerebral creatine deficiency syndrome; is a Metabolic Brain Diseases, Inborn; is a X-Linked Intellectual Developmental Disorders
Evidence codes: IEA electronic annotation; TAS traceable author statement

Associated genes (1):
- Slc6a8 (solute carrier family 6 (neurotransmitter transporter, creatine), member 8): implicated, TAS (Slc6a8<tm1e(KOMP)Wtsi>) PMID:30013483; TAS (Slc6a8<tm1.2Lbar>) PMID:27466184; TAS (Slc6a8<tm1.2Clar>) PMID:21249153; 2 more | implicated via orthology, IEA based on SLC6A8 (Hsa)
